Gene list: Hypoventilation
Species: Homo sapiens
Database: Enrichr library DisGeNET
Set type: genes associated with a disease
Resource: https://www.disgenet.org

Genes (19):
DMD, PWAR1, SNHG14, MOGS, HERC2, NPAP1, MAGEL2, BDNF, DCTN1, RET, SNRPN, NDN, SNORD115-1, MKRN3, MKRN3-AS1, PHOX2B, SNORD116-1, PMPCA, PWRN1
